Disease: spina bifida
Species: Danio rerio
Database: Alliance of Genome Resources disease annotations
Description: A neural tube defect that is characterized by incomplete closing of the spine and membranes around the spinal cord during early development.
Identifier: DOID:0080016
Synonyms: cleft spine; open spine; rachischises; rachischisis; schistorrhachis; Spina Bifidas
Parent terms: is a neural tube defect
Child terms with annotated genes: myelomeningocele (2); meningocele (4)
Evidence codes: IEA electronic annotation; TAS traceable author statement

Associated genes (17):
- gli2a (GLI family zinc finger 2a): implicated via orthology, IEA based on GLI2 (Hsa)
- suz12b (SUZ12 polycomb repressive complex 2 subunit b): marker via orthology, IEA based on Suz12 (Rno)
- suz12a (SUZ12 polycomb repressive complex 2 subunit a): marker via orthology, IEA based on Suz12 (Rno)
- mthfr (methylenetetrahydrofolate reductase (NAD(P)H)): implicated via orthology, IEA based on MTHFR (Hsa)
- zic3 (zic family member 3 heterotaxy 1 (odd-paired homolog, Drosophila)): implicated, TAS PMID:22285814
- runx1 (RUNX family transcription factor 1): implicated via orthology, IEA based on Runx1 (Rno)
- rnf2 (ring finger protein 2): marker via orthology, IEA based on Rnf2 (Rno)
- actl6a (actin like 6A): marker via orthology, IEA based on Actl6a (Rno)
- ptch1 (patched 1): marker via orthology, IEA based on PTCH1 (Hsa)
- mthfd1a (methylenetetrahydrofolate dehydrogenase (NADP+ dependent) 1a, methenyltetrahydrofolate cyclohydrolase, formyltetrahydrofolate synthetase): implicated via orthology, IEA based on MTHFD1 (Hsa)
- mtrr (5-methyltetrahydrofolate-homocysteine methyltransferase reductase): implicated via orthology, IEA based on MTRR (Hsa)
- gli1 (GLI family zinc finger 1): marker via orthology, IEA based on GLI1 (Hsa)
- mthfd1b (methylenetetrahydrofolate dehydrogenase (NADP+ dependent) 1b): implicated via orthology, IEA based on MTHFD1 (Hsa)
- fkbp8 (FKBP prolyl isomerase 8): implicated via orthology, IEA based on Fkbp8 (Mmu)
- gli2b (GLI family zinc finger 2b): implicated via orthology, IEA based on GLI2 (Hsa)
- mtr (5-methyltetrahydrofolate-homocysteine methyltransferase): implicated via orthology, IEA based on MTR (Hsa)
- apex1 (apurinic/apyrimidinic endodeoxyribonuclease 1): implicated via orthology, IEA based on APEX1 (Hsa)

Further genes annotated to more specific terms (6):
- vangl1 (VANGL planar cell polarity protein 1)
- notch3 (notch receptor 3)
- zbtb16a (zinc finger and BTB domain containing 16a)
- slc2a1b (solute carrier family 2 member 1b)
- tmem67 (transmembrane protein 67)
- slc2a1a (solute carrier family 2 member 1a)
